polyamine:proton antiporter activity
Gallus gallus, Gene Ontology annotations

Enables the transfer of a solute or solutes from one side of a membrane to the other according to the reaction: H+(out) + polyamine(in) = H+(in) + polyamine(out).

Identifier: GO:0015312
Synonyms: polyamine:hydrogen antiporter activity
Parent terms: is a proton transmembrane transporter activity; is a polyamine transmembrane transporter activity; is a antiporter activity
Aspect: molecular function
Evidence codes: IEA electronic annotation

Genes annotated directly (1):
- SLC18B1 (solute carrier family 18 member B1): enables, IEA
